Organism: Homo sapiens
Source: DisGeNET, all sources
Class: Disease or Syndrome

Score below 0.1, mostly text-mined (55):
MBL2, IRAK4, CTAA1, INSRR, LNPEP, MYD88, NFKBIA, SERPINB6, PTAFR, IKBKG, HACD1, CAP1, SORBS1, BRD4, SUMF2, FAS, CGA, CRP, CSF2, FCN2, FLT3LG, GPT, CFH, ICAM1, IL1B,
IL1R1, IL1RN, IL4, IL6, IL17A, ITGAE, LAMC2, LEP, CD46, MEFV, NFKBIB, NFKBIE, TONSL, NOS2, CCL2, CCL5, SELPLG, SFTPB, SFTPD, TLR2, TLR3, TLR4, PER2, IGHV3-21, IGHV1-69,
MBL3P, NFKBIZ, NLRP3, SFTPA1, SFTPA2

Disease: Invasive Streptococcus pneumoniae disease
UMLS: C1320214
